arsenate reductase (glutaredoxin) activity
Homo sapiens, Harmonizome dataset GO Molecular Function Annotations 2015

Catalysis of the reaction: arsenate + reduced glutaredoxin = arsenite + oxidized glutaredoxin. Glutaredoxin functions as the electron donor for arsenate reduction. The electron flow therefore is ( NADPH -> glutathione reductase (EC:1.6.4.2) -> ) glutathione -> glutaredoxin -> arsenate reductase, i.e. glutathione is reduced by glutathione reductase and glutaredoxin is reduced by glutathione. (Gene Ontology, GO_0008794)

Link: http://amigo.geneontology.org/amigo/term/GO:0008794
Set type: molecular function

Genes (1):
GLRX2
